Factor: Sgf11 (SAGA associated factor 11kDa) (part 1 of 2)
Species: Drosophila melanogaster
Database: GTRD 18.06
Method: at least one ChIP-seq meta-cluster of the factor in the promoter, -1000 to +100 bp from the transcription start site

Bound genes (4992):
HisCl1, l(3)05822, CG8366, CG3651, l(2)dtl, PDZ-GEF, Slu7, Pask, lace, del, mei-S332, alpha-Man-IIb, CG3894, CG8043, jagn, CG14646, HmgZ, ssp2, Nf-YA, Gas41, Rab3-GAP, SdhC, MED21, tRNA:Pro-CGG-2-3, Rbcn-3A,
CG7029, CG12219, SCCRO4, CG15514, Sulf1, lncRNA:CR44986, Rme-8, Tgi, CG12128, Tak1, Pop2, Cpr, Rrp42, CG42613, EMC7, Cdc7, CG7744, mle, CG12849, tefu, Hsc70-3, CG9406, Tfb1, Nup62, loj,
Sps2, mldr, CG15696, CG13096, CG8046, Nt5a, CG10194, Mms19, CG9592, ctp, CG12096, YME1L, TBPH, GC1, lilli, Mettl3, CG14710, lncRNA:CR43808, Iswi, Ddx56, CtBP, Gli, Task7, CheB93b, Muted,
dnt, CG32221, phyl, CG42588, Chc, CG33672, vib, CG4853, Vps29, asRNA:CR45929, Usp30, MTF-1, CG7544, cg, CG34039, pre-mod(mdg4)-N, tara, CG15601, CG5445, cos, Rh5, Usp32, Fak, CG4645, lncRNA:CR46229,
alt, ArfGAP1, lncRNA:CR44503, CG11961, CG14995, fal, Dark, tun, Boh2, Clp, oaf, FBgn0260441, Dyb, CCHa1-R, pnt, Bgb, drongo, Rpt4, Nep7, CG13766, CG11638, snoRNA:Me28S-A2113, CG31626, tmod, CG43229,
ATPsynD, Ubc6, pre-mod(mdg4)-G, CG11362, Ubqn, RpS3, Cbp80, promL, Hr39, prod, CG5346, Spf45, Sou, pix, lncRNA:CR45321, Kots, AMPdeam, spirit, CG9902, CG15117, GXIVsPLA2, CG7182, CG5767, CG6664, CG7376,
mRpL3, Dlc90F, Taf11, PDCD-5, asRNA:CR43425, CG13151, Alg1, CG9107, CG45089, ix, Ltn1, Stip1, Uhg3, MED16, Fam92, lncRNA:CR44294, Oat, tea, TBC1d7, CG1640, SREBP, HSPC300, CG31650, ND-SGDH, Upf1,
lncRNA:CR44729, asrij, Rack1, CG13101, Pex11c, CG5715, Tpt, CG10565, Ntf-2, CG10428, sstn, CHOp24, opa, Caper, Rpp25, Tpi, bmm, AspRS, CG45049, Gip, Baldspot, CG15386, CG8516, CASK, Eogt,
CG13601, CG14937, Pink1, Pino, CG15213, mus304, ND-B14.5B, sced, CR43361, CG12379, snoRNA:Psi28S-1153, CG5087, CG10948, CG1998, sncRNA:CR43603, Nhe2, l(3)87Df, MRG15, pre-mod(mdg4)-T, CG7523, Atg3, CG6428, CG5916, FBgn0030294, chb,
Ero1L, ecd, CG42535, Pif1, Pop4, Su(var)205, Pus10, Cp190, ash2, Daxx, snf, RpS14a, CG8993, if, CG8677, und, Lpin, Oda, CG41128, CG4949, Vsp37A, eIF3a, zf30C, CG18278, CG9992,
Hsp83, CG6984, Vsx1, CR43142, Gp93, Eato, scramb1, Pitslre, RpL24-like, CG7430, Panx, E(Pc), ftz-f1, tRNA:His-GTG-1-2, RpL24, lncRNA:CR44966, HBS1, hop, p38b, CG2887, fzy, CG6294, ocm, CG41099, Vps45,
sfl, FBgn0262511, CG14464, lncRNA:CR44917, Arfip, ACOX1, Np, ninaG, CG13671, Hacd2, vers, CG6443, Zasp66, pico, RpLP0, PIG-Wb, CG5235, PGAP3, CG34126, CG10543, Ssadh, Pka-R2, Rpn6, ppk5, Jarid2,
eIF3f1, Rpn3, CG10462, Eaf, CG3335, Akt, Moe, 14-3-3epsilon, CG2747, RluA-2, spi, Lhr, ScsbetaG, CkIIalpha-i1, CG7457, sev, Actbeta, Slbp, Det, Hmgs, Cat, BORCS7, CycA, hfp, PI31,
CG1492, mir-4911, hrm, Polr1H, Rtc1, gammaCOP, CG11403, Klc, MTPAP, DUBAI, cnc, Catsup, Taf10b, DCTN3-p24, CG7741, l(2)k09848, Abl, Ide, CG5592, uncNacbeta, Polr2F, CG3735, Rlip, mad2, AstA-R1,
ND-ASHI, BTBD9, Rab21, Ulp1, Cul5, CG5726, bbx, dup, tRNA:Gly-TCC-1-2, da, Isha, Mvd, CG5068, CG5877, CG10802, CG32017, mute, corolla, CG46309, Or67b, TTLL4B, CG3862, CG13177, Regnase-1, Tmem18,
smog, CG32344, Atx2, Fem-1, Ttc7, Mccc1, cerv, snoRNA:MeU6-A47, EndoA, asRNA:CR45806, rdx, opm, COX5B, htk, CG15237, CG7044, Mau2, CycT, Gclc, MRP, rpk, tko, Gdap2, CG7386, p115,
snoRNA:U14:30Eb, S6k, FBgn0035987, Orc4, Alh, CG8765, GAPcenA, Usp14, mei-41, CG4364, mus101, CG1941, eIF3c, Alp12, CaBP1, CG33632, Gcn2, CG15445, Brd8, CG42512, CG7879, mRpL41, tRNA:Thr-AGT-1-4, lncRNA:CR44458, CG5013,
CG1896, GAA1, mir-iab-8, scaRNA:MeU5-G38, RhoU, RpL3, Osbp, CG11396, BuGZ, RanBP3, Obp56b, Mvk, CR33318, CG11790, Pect, CG7646, spg, l(2)k01209, PCID2, CG30120, Arl4, CG6479, cno, snama, pim,
CG13689, CCT1, dpp, Grip, lin-52, Rsf1, HIPP1, CG14561, Grp170, CG15375, CG34408, wge, Ugt35D1, imd, CG15120, gol, Fis1, CG12986, PIG-C, CG13784, GlcAT-S, FBgn0267727, Gyc76C, RpS18, Syx1A,
Flo2, Noc2, RpS15Aa, Nse1, CG6550, RpL8, CG13334, Stlk, CG5823, mir-308, Acsx1R, RpS5a, CG42258, bol, FBgn0022772, mtsh, CG6805, CG32772, CG13806, Ggamma1, CG1671, Chro, Dbp45A, caup, Blos1,
fs(1)Yb, MFS3, Set1, mnb, Prp3, FoxK, Zyx, PGRP-LE, CCT5, CG7166, asRNA:CR46038, pk, CG8399, spd-2, Dap160, CG31249, Karybeta3, CG31360, mge, sdt, tRNA:Trp-CCA-2-2, asRNA:CR44960, Dlic, Atf6, Eh,
CG7120, Brd7-9, twin, Atu, CkIalpha, CG12909, BORCS6, indra, Hmgcr, Xpd, asRNA:CR44031, Bicra, CG31776, pasi1, Spn55B, CG2200, asRNA:CR45912, PlexA, FBgn0028974, lncRNA:CR44679, stck, Aef1, mRpL16, AMPKalpha, CG30122,
Uhg4, snoRNA:Or-CD8, Iru, Slip1, CG3163, Jon65Ai, snRNP-U1-70K, CG32409, Vha68-1, Papss, Ubr3, gw, CG32301, CG11560, Dcps, Nup153, MED17, CG2698, CG42516, CG33307, Irbp, Cks85A, Tdrd3, Tmtc1, cyst,
Cbl, msn, Spf30, atl, syd, lncRNA:CR44814, pre-mod(mdg4)-Z, RFeSP, CG34164, Scm, mRpL2, Xrcc2, Fkbp39, Polr1A, CG9945, Snapin, CG6040, CG8389, CG34054, Syx17, Appl, CG17841, Dab, mud, CG5676,
CaMKI, ey, Mybbp1A, CG5913, Idh3b, mEFG1, CG8187, okr, Buffy, Gabat, MED8, CG1074, grau, CG12567, Cdc6, eIF1A, Pi4KIIIalpha, CG14635, CG44774, rho-6, Usp20-33, mRpS7, CG15356, Atxn7, blw,
Uch-L5, CG7071, Bre1, msl-1, Elp2, CG3104, pre-mod(mdg4)-K, RpS23, CG18528, gudu, Hsp110, Eglp1, CG8414, Pka-C3, IPIP, Rim2, nanos, CG13603, par-6, CG10494, pelo, snoRNA:Psi28S-2648, Nrg, lncRNA:CR45277, CG11808,
CG32576, tor, ClC-c, Gale, CG2972, CG9915, jet, CG9393, CG7800, Wdr33, alphaTub84B, CG42488, peng, ssh, snRNA:U6:96Ac, H15, tud, Nin, ATPsynepsilonL, trus, CG17834, RpL5, lncRNA:CR43242, CG4975, Fkbp59,
RpS11, Rev1, CG31898, asRNA:CR44982, CG5708, Kif3C, Rpt2, CG42324, sbr, Parg, Cand1, Df31, Smyd4-4, Prim2, CG15387, Syt12, Diap2, MED4, Epp, alpha-Man-Ib, CG5439, TMEM216, Rsph3, Prosalpha6, Acsl,
Creld, Kap-alpha1, Psf1, lncRNA:CR45632, lov, stau, mir-4949, XRCC1, CG8204, Tctp, Dg, BCL7-like, Dgp-1, Rab1, Cyp1, TTLL4A, TH1, CG15084, mir-34, CG5021, Grx5, Spt3, nolo, Hcs, Naa15-16,
usp, Saf6, aPKC, CG33932, CG12121, CG14683, stan, Shab, Rop, Bsg, Dlg5, CG14696, CG15747, Dpm3, bib, Sfxn2, Vlet, STUB1, EloA, CG33792, mir-4942, RpS30, scyl, mRpL49, snoRNA:Psi28S-1175a,
Bdbt, Nf-YB, CG31523, Adat1, CG3638, CG5504, CG7655, RpL27, Dok, Lis-1, east, RpL18, Dpm1, SsRbeta, RhoGAP100F, CG3402, Ir60b, chn, Hmt-1, Ube4B, Asph, lin, CG4080, lncRNA:CR32027, lncRNA:CR43656,
Snap24, CG9154, Diap1, Echs1, Axs, sktl, Nup358, CG31278, CG44001, sigmar, Tusp, stc, tweek, Chchd2, wfs1, schlank, r, snoRNA:Me28S-A3407a, Alg3, CG46312, asp, Shc, slmb, Nlp, bark,
RpL29, Polr2M, CG17002, Ubc2, Asciz, Tgt, beta'COP, fs(1)h, cbc, mago, Rif1, Aos1, CG4390, lncRNA:CR45472, sws, CG5359, CG13949, Pp1-87B, CG31789, NSD, HemK2, l(1)G0020, pdgy, bel, kis,
lqf, CG16989, scny, CG10405, Tsc1, RN-tre, EDTP, Gclm, morgue, Fim, Atg18b, kdn, CG30094, CG7987, heph, CG5986, CDase, porin, Polr1E, Sox102F, Csp, lncRNA:CR45201, CG34133, smid, Acn,
CG8500, CG14810, CG4537, lt, Tsen54, epsilonCOP, Nmda1, mRpS25, mRpL34, dpr20, Adsl, lncRNA:yar, Cdk2, dgt4, CG15208, numb, sky, Atg5, CG1663, Vps13D, Chchd3, Ogg1, Ype, CG17597, ATPsynC,
Pbp95, sesB, snoRNA:Me28S-A774b, side-VII, CG4972, CG12659, snoRNA:185, rno, ken, AnxB11, CG30015, coro, lncRNA:CR46258, Med, Ada2a, PRAS40, Ppox, lncRNA:CR42861, qm, Agps, CG4554, TTLL5, prg, r2d2, Dlip2,
CG15111, Srlp, CG7914, Hydr2, CG12935, Aprt, Irp-1B, RabGGTa, pit, Dmtn, Nufip, Sos, FBgn0037645, CG32500, eas, pst, su(f), CDK2AP1, cmet, Trap1, CG7367, CG1598, Patj, Ibf1, BicD,
Gmppb, MagR, px, SpdS, mib1, CG44194, d4, Nrx-IV, CG1142, Drice, Drp1, vsg, poe, Osi8, CG6923, CG14907, CG1024, CG2924, Atg2, B-H1, Unc-76, bves, Cul1, CG43658, FBgn0083984,
Kua, CG3281, tth, CG3436, asRNA:CR44653, asRNA:CR46104, CG3520, Atg8a, Rheb, Tbca, CG6324, eag, Uba1, daw, Rab5, pcs, Coq6, CG6015, MKP-4, Ald1, Pgm2a, Srp68, Clamp, Claspin, Nup75,
Tbc1d22, CG44088, CG4558, CG14893, Ssdp, S2P, asRNA:CR46005, lncRNA:CR43148, gus, CG14965, RpS28a, Indy, Ziz, or, rl, Tgs1, Tbc1d15-17, IntS2, Spn77Bb, CG31955, Myo95E, CG1360, grsm, CG11414, CG42245,
Dad1, CG4565, CG10444, CG7639, Su(fu), JIL-1, psq, FBgn0264816, TrxT, CG17385, lncRNA:CR44078, AsnRS, CG12093, eIF5, CG30109, CG9356, CG3149, csw, CG10139, CG7747, LanB2, CG16865, CG13029, Pits, FBgn0259700,
SmD1, CG17019, Sgt1, Vha100-2, Br140, Gasp, Ptp69D, ckn, mir-994, Sec24CD, FBgn0263755, Mhcl, CG9213, Cog1, SA1, Pph13, Mov10, CG3309, snoRNA:Me28S-U1848, CG1637, lap, Corin, CG43342, Taf10, TM9SF4,
CG7985, sbm, mew, CG43844, Lsm10, FRG1, KrT95D, Rbm13, msi, lolal, COX6B, CG44000, mys, Pgls, Nse4, Mnt, CG30383, HP1D3csd, Yod1, Lint-O, Rtf1, mms4, PRL-1, rngo, pie,
CG10576, CG13901, eIF3j, kat80, CG9114, TAF1B, FBgn0265190, Klp67A, EMC5, gbb, FBgn0037744, CG2790, CG10336, snoRNA:Me28S-C3227a, arm, CSN1b, spin, wisp, mRpL55, snoRNA:Me18S-A469, for, CG10222, ppk29, Gem3, CG12728,
dx, Sry-beta, Klp98A, uno, ksh, FBgn0033356, RpS29, ATPsynbeta, FBgn0035707, mRpL22, PolZ1, CG3732, CG5815, CG11474, Atg17, eIF4B, Pez, NO66, CG31381, Alg11, roh, swm, CG42518, nito, mir-9380,
wrm1, Zip89B, Rpn10, CG32554, Ts, Rad23, CG31342, CG10417, CG3065, sni, Ip259, sncRNA:641, B-H2, pzg, step, ref(2)P, CG15019, CG8531, Cnx99A, CG34183, eEF1gamma, Mps1, alpha-Man-Ia, Mapmodulin, sli,
Rm62, heca, obe, dgt1, MTA1-like, RpL15, Pur-alpha, l(2)SH0834, Rabex-5, Svil, CG14186, CG9344, FucT6, CG13599, lncRNA:CR45215, Dora, eIF1, Vps53, asRNA:CR46107, CG14321, Pop1, B4, mRNA-cap, Unc50, Neb-cGP,
CG17612, CG32812, mir-2496, CG3021, CG9988, Lrch, Gnf1, CG10433, ArgRS-m, Alg-2, Rpn2, CG33493, CCT8, CG2147, defl, Dcp-1, mthl2, achi, Gen, CG32708, vig2, CG5828, CG18508, CG5056, CG43190,
mRpS28, Grip75, Plc21C, Lcp9, CG14441, asRNA:CR44843, CG15432, Arp3, dachs, tRNA:Ser-TGA-1-1, fry, HUWE1, tRNA:iMet-CAT-1-4, CG43737, sti, CG12991, CG8191, Rab19, NdufA3, mahe, CG31251, CG3618, Tsp42Ed, Eo, CG3198,
CG13390, Tom40, CycC, Gfat2, snoRNA:2R:9445410, Sms, l(2)k05819, FBgn0037010, CG9609, Vps24, CG1602, CG1271, NAT1, CG14711, kra, snoRNA:SC35-b, pre-mod(mdg4)-I, CG12301, nop5, Rai1, Ppcdc, Galphaq, CG10804, Rca1, CG18011,
alpha-Spec, Cypl, wcy, slo, CG42542, CoRest, sau, GramD1B, Sfp24F, mRpL39, qkr58E-3, Mtmr6, nemy, FBgn0010812, Ubr1, Mcr, mRpL33, lectin-22C, CR43158, FBgn0036999, Cdc37, Elp3, CG8093, crol, Tom7,
CG12848, sina, Cpr60D, hppy, CG13751, BRWD3, CG6983, CG6683, CG32452, nmdyn-D6, PMCA, dsh, l(3)psg2, CG1628, Rap1, Bruce, lic, CG1764, lig, Vhl, CD98hc, CtsF, Syx6, CG12054, lncRNA:CR44440,
msl-3, unc-5, sturkopf, Syx7, Rac2, RabX1, rb, CG34308, Lrrk, abs, CG3061, CG32267, CG5819, smg, U4-U6-60K, CG5149, Atg18a, Cyp6a16, CG7488, CG9922, p23, Pglym78, CG1354, fs(1)N, dikar,
kermit, CG3337, Vps20, Smn, CG1103, ATPsyngamma, RpL37A, FBgn0033465, CG17574, Rab18, Chd3, r-l, CG8929, Sys1, sel, CG3594, wgn, Rfx, Rlb1, Nf1, Tim17b, CG8490, dome, PIG-T, ssp3,
CG12535, RhoGAP68F, Stt3A, CG16890, CG11052, Cda5, CG3760, Ras85D, mir-4912, RhoGAP1A, COX4, rdgA, CG9667, Sap30, Nuak, Stt3B, lncRNA:CR43765, cib, CG10947, lncRNA:CR43496, Rel, CG13185, lncRNA:CR45939, Gapvd1, magu,
CG6429, Mks1, CG10343, Cdc42, Dhpr, sick, tRNA:Val-CAC-1-1, GlyRS, srl, Nrd1, kune, mfrn, E(var)3-9, rho-7, jvl, PNPase, CG17600, CG16972, CG17127, Spc105R, inc, CG8745, Ada, Ggt-1, Su(var)3-3,
crm, LSm1, CG11125, endos, SF2, Nph, CG8837, Zw10, CG6845, ICA69, CG33635, Mkp, CG15715, Rpn5, Lerp, Ice2, SPoCk, AspRS-m, nclb, snoRNA:Me28S-C2645c, ReepB, oxt, snoRNA:Me28S-C2645a, spn-F, CG15443,
CG5199, Polr3A, CG40228, Lint-1, RpS4, Cht11, Pih1D1, ATPsynE, RpS27, Hat1, CG14194, Nt5c, hay, CG7369, FBgn0027885, Trc8, CG2938, CG8173, pho, qkr54B, U2af50, REPTOR-BP, Drsl6, nopo, Hinfp,
CG1738, CG7728, cyp33, Prp38, lncRNA:CR42657, CG9776, fz3, asRNA:CR44962, E2f2, lncRNA:Hsromega, CG32767, chif, Spn88Eb, Syn2, MCPH1, CG5323, Prx5, Ran, pad, Rpt1, CG4313, CanB, squ, lute, Bug22,
CPT2, oys, Drep2, CG42832, mRpS21, trsn, rump, Arl2, snoRNA:Psi28S-2626, CG30156, Desat1, CG32486, ast, asRNA:CR44850, Edem1, CG15824, dbo, TfIIFalpha, TAF1C-like, CG12818, nwk, asRNA:CR45873, Ciz1, CG7906, Cog2,
vari, CG42268, Dfd, a6, Ercc1, CG15073, Rab11, Tmhs, snoRNA:U3:9B, Ak2, Prosalpha7, CG30414, mIF2, unc-13, Wnk, Pfdn1, CG30289, FBgn0265189, CG31957, cue, Pomp, CG7739, mthl14, CG11454, Tsen34,
CG34253, Tpr2, CG31344, Mgat1, Task6, Taf6, PCNA, Suv3, CG5250, Tsp96F, dUTPase, Saf-B, CG14286, mio, HnRNP-K, Boot, bif, CG30349, CG14829, UQCR-Q, MED30, Duba, MED26, VhaPPA1-1, RhoGDI,
Srg3, cdi, Rga, CG9986, PAN3, Argk2, Rbpn-5, CG12236, omd, Scsalpha1, CG30020, CG7115, CG6421, snoRNA:229, CG8064, Gpdh3, jp, Fit2, CG15814, CG45092, CG10395, CG30380, snoRNA:gcl-a, Lnk, CG10874,
Prp5, CG2875, brat, asRNA:CR45008, Snx27, CG3500, ldbr, RpL22, CG12129, Axud1, lncRNA:CR31044, Arl5, CG13748, ATP7, wda, Hrs, hep, pod1, PolA1, CG7791, Brms1, asRNA:CR46082, Lsm12a, Tlk, Brca2,
hdm, Pvr, Ufm1, CG14969, Galk, MED25, DAAM, CG7966, Tsp39D, CG1750, D2hgdh, CG33107, Arf6, Irk3, Ctu2, tral, CG7227, DCTN4-p62, lncRNA:CR44441, mir-317, CG2519, lncRNA:CR42646, wapl, nod, CG46307,
Wdr82, lncRNA:CR44284, Snoo, Tmem214, CG30291, sxc, CG14968, Hph, P5cr-2, puml, CG42238, CG11444, CG11357, l(3)L1231, GCS2alpha, tRNA:Ala-AGC-2-8, Hip1, CG1662, dhd, tRNA:Pro-CGG-2-2, CG34150, feo, Orai, CG12099, FLASH,
IntS4, mthl1, Cdc27, Tip60, Met, Pax, Dpy-30L1, snoRNA:Or-aca5, rush, spen, Gorab, Ctl2, Capr, nbs, ana1, ghi, Pdk1, mRpL48, mars, Phb1, kibra, CG31510, Rtnl2, Rrp47, lncRNA:CR44726,
CycY, eIF3l, nmo, RpS17, Zaf1, RpS28b, Fur1, CG42495, CG42680, CG9801, RpL10, prd1, CG4230, l(2)gd1, kug, Afti, CG7878, CG3407, mre11, Cep135, Usp12-46, mri, Nap1, CG8032, CG7724,
cpb, CG8031, ASPP, CG11975, CG41378, Ythdc1, mxt, AIMP3, Hipk, CG9581, Lk6, SMC5, Larp4B, CG4707, Polr3B, sowah, larp, Diedel, CG8908, Cip4, Dhdds, CG17294, bi, Su(dx), Pten,
CCT3, CG31460, Membrin, CG11885, CG9727, CG10631, pxb, Cys, CG32971, shtd, rumi, CG43163, Maf1, FBXO11, CG8132, RpS19a, CG42361, blot, PolI, pre-mod(mdg4)-L, bon, fax, FBgn0266421, Uba3, CG14339,
CG3792, Nopp140, RpS3A, koi, c12.2, Rcd2, Dlip3, CG7215, Pfdn4, Bap170, CG31886, Letm1, Gprk1, FBgn0086047, CG3808, Atpalpha, Amun, jigr1, CG5500, crok, CG31195, snz, Tmep, CG31743, tRNA:Glu-TTC-1-6,
Sf3b6, CG8249, CG11178, loco, Zmynd8, Sf3b3, CG3009, FBgn0036998, cype, CG1965, Spt-I, asRNA:CR43467, NiPp1, CG34315, mRpL11, p120ctn, lncRNA:CR44415, CG34313, CG11279, RpL35, CG12118, CG13097, CG1824, S, Klp3A,
Ubc7, CG31141, sgg, CG10011, FBgn0265193, beg, Nup133, CG1648, shg, nuf, Zn72D, LSm-4, slmo, dor, Mkk4, CG13933, puf, CG12608, foi, dre4, puc, EloC, CG5292, CG6724, RpL13A,
Hcf, Herp, toc, CG11964, armi, POLDIP2, CG34199, Non3, Ptip, pch2, TppII, cni, CG8814, alc, CtsB, CG32061, Cen, CG9030, GAPsec, lncRNA:CR44539, SNF4Agamma, Taf7, CG30427, Saysd1, CG34116,
Srrm1, CG3902, CG2059, eIF4H1, CG3726, nudC, Caf1-180, asRNA:CR42871, CG32243, CG14244, CG13293, Paf-AHalpha, CG13287, CG9784, CG1513, Ugt36A1, FBgn0036660, Mgat4a, PIG-K, cm, raw, dlp, CG12112, kkv, RpL18A,
RpL35A, CG33995, Dim1, CG14434, Hyls1, CG5098, CR44383, LeuRS-m, Ctr9, CG2017, LTV1, COX7B, CG14641, Nedd8, wuho, lncRNA:CR43256, Not10, CG17544, CSN7, CG17712, qtc, CG4896, snoRNA:Psi18S-996, Gnptab, Src64B,
l(2)37Bb, CG8152, CG5989, Fsn, Cisd2, MED19, Cyt-c1, Coq7, spir, Sgs3, CG14312, CenG1A, alphaSnap, Ino80, Snrk, 128up, tkv, pen-2, Pdp, alpha-Man-IIa, Rab8, Alr, CG17883, CG33494, mRpL13,
Jwa, lncRNA:CR46268, SNRPG, CG8003, Men-b, CG14990, Tmem131, CG12877, Swt1, Mrgn1, CtsL4, SdhD, rut, CG7049, CG6066, betaTub56D, Vav, CG31125, CG43072, CG8004, CG11755, CG13088, Nthl1, Cals, AlaRS,
Tis11, CG2076, eIF4E6, CG13445, Spc25, CG32066, RpS10b, CG6788, Mtch, TRAM, CG10467, Spt20, CG3652, Pbp49, Sec63, Tsp97E, Kyat, CG2794, CG10973, THADA, FBgn0039959, ics, CG4970, Pex5, ATbp,
Map205, SmD3, CG2321, CG4610, CG8298, Ubc4, FAM21, 4E-T, RpS2, BckdhA, Apc, Clbn, CG33203, CtsL1, CG1105, Ocrl, so, Mtap, Zpr1, MED27, eIF2Bdelta, Sas10, eIF3d1, mTTF, CLIP-190,
Shawn, Spec2, CG4119, CG10254, CG32982, Ak6, mRpS18B, Prosbeta3, ben, Trpgamma, stas, tay, Dis3, Dhx15, Arfrp1, eIF3k, Crk, Cortactin, Eglp4, Spn28Db, Sap47, CG11263, grnd, CG18094, snoRNA:Me28S-G3253,
Utx, CG10602, cnn, Nop60B, mRpS6, sofe, CG5196, Syx16, CG13086, beta4GalNAcTA, Prosap, D1, CG4455, myd, CG1532, DCTN6-p27, lncRNA:CR43650, trio, ChLD3, CG7509, Ubc10, CG16812, asRNA:CR45479, snoRNA:Psi18S-1275, Mo25,
SelG, Fib, IntS12, CG4615, Sec61beta, Afg3l2, CG18343, lncRNA:CR44103, uex, CG9515, G9a, SMC3, CG12773, Dyrk3, Top2, snoRNA:Psi28S-2949, CG10445, Sirt7, Usp2, Klp64D, snoRNA:2R:9445205, Nca, EMC3, Adk2, Ns3,
CG9281, MED7, CG14408, CG10214, CG10435, cort, CG3918, Atg9, dah, snoRNA:Psi18S-176, jb, Nelf-E, vlc, Usp16-45, kel, CG4287, CG14196, SC35, vas, lost, CG18273, CG14767, lili, mRpL19, lncRNA:CR44809,
RfC4, CG11714, HIP, JMJD6, CR14117, emb, CG10904, Aduk, Npc2b, Hakai, asl, Pstk, SdhBL, Ugt303B2, Ho, Ppcs, lncRNA:CR44784, Shmt, Grip91, Prosalpha5, CG6023, cid, CG32264, Flacc, Rpn9,
CG17271, CG7099, CG42260, Sirt2, Ucp4A, CG11334, CG8441, lncRNA:CR44862, klar, CG43102, CG6602, CG4318, CG8461, e(y)3, snoRNA:M, Spindly, Art8, gek, bcd, janB, CG42496, BEAF-32, RpS9, CG2224, Hr96,
EndoGI, crb, ergic53, Gar1, CG7156, CG14903, dwg, VhaM9.7-a, AQP, Mccc2, Mcm6, CG6695, rgr, CG5390, Syt14, CG12025, FBgn0029082, CG9008, Hen1, Taf1, CG6621, l(1)10Bb, His3.3A, CR45315, sba,
Ance, coil, FBgn0026370, baz, Nup205, CG34290, tRNA:Tyr-GTA-1-8, chic, DnaJ-1, Ppt1, COX7CL, pasi2, PolD2, Opa1, CG15118, Mfe2, CG4282, CG33228, pre-mod(mdg4)-P, CG18661, BBS1, alpha-Est1, SkpB, ND-18, Spp,
lncRNA:CR44749, Lrr47, Sec8, CG13970, botv, Ankle2, kcc, CG11504, LSm7, CG12617, dop, CG16717, CG11413, Gmap, HP4, Oseg2, CG7379, CG42674, ND-20, snRNA:U1:95Ca, fwe, RASSF8, Hs6st, CG10177, Dad,
Rho1, CG14252, Josd, MED9, Nuf2, COX7C, CG11436, CG7133, modSP, MESR4, CG1463, Ppat-Dpck, CG2656, Septin1, uzip, CalpA, CG13742, Spg7, Srp9, Ptth, Hel25E, snRNA:U4:39B, CG32832, Vrp1, Pak,
Acyp2, CG13364, l(2)gl, Nf-YC, CG5510, CG12065, GCS2beta, ari-1, l(3)04053, CG10332, raskol, Tsp26A, CG5664, CG11596, baf, CG18081, PhKgamma, alphaTub84D, asRNA:ASTR, CG6833, CG17266, CG42788, ubl, row, CG3038,
wrd, Vsx2, Arp1, Set, HERC2, CG14207, exu, pic, lncRNA:CR44517, lncRNA:CR45221, KLHL18, Hou, CG46311, ECSIT, CG11980, PGS1, Sfmbt, Zif, CG14270, Alg12, CG1542, Dek, mir-318, arx, eEF2,
Obp99b, Ccdc85, lncRNA:CR46250, asRNA:CR45525, CG6299, vig, Dbp80, CG15642, CG12698, MFS15, CG3368, comt, CG6791, ras, Liprin-alpha, Gint3, Tapdelta, tant, Pak3, Arf4, Dgkepsilon, CG7382, c(3)G, Art7, CG9636,
CG31729, CG42699, Cdk9, Apt1, Ptpa, Prosbeta5, wmd, PolE2, Hsepi, qkr58E-1, Cpsf6, CG33695, sncRNA:649, CG2818, mRpL53, CG9084, pAbp, wol, SP1173, CG17230, CG2617, snoRNA:Me18S-C419, CG43739, CG15535, Tom70,
CG3548, Atg14, wrm2, IntS10, Ostgamma, Vha55, CG8526, CG10077, ND-24, CCT4, Xpc, RpL41, CG5033, Sgt, p47, CG43062, Pc, CG6254, CCT2, CG32679, U3-55K, drn, CG8892, CG1622, l(1)G0004,
DCP1, stwl, nonA-l, Pof, CG14879, Nipsnap, CG11035, Vha16-5, Ykt6, CG11360, CG13912, agt, Ndc80, CSN3, Lrp4, CG1789, stl, LPCAT, Taf4, PGAP1, lncRNA:CR43686, CG17162, Naa60, CG11920, lncRNA:CR44056,
FBgn0259196, CG31064, X11L, Vti1a, ana3, CycB3, Egfr, CG10376, eIF5B, CG42497, RhoGAP93B, Vang, Ank2, CG7656, CG12194, Rcc1, CG9304, pps, CG5861, Ire1, Trissin, CG3793, CG34348, Spn, COX8,
CG6195, Nmd3, lncRNA:CR44994, CG32107, PNKP, CG17855, Nup188, CG10147, lncRNA:CR32582, neur, beat-IIIc, mRpS23, Frl, Lamp1, CG13560, CG12237, Girdin, Fer3, Tomosyn, CG18809, mor, Fadd, PIG-U, MCU, CTCF,
AlkB, dgt3, dbr, RpL28, Lamtor1, Nop56, Kr-h2, CG9875, FDY, TfIIS, mask, CG11839, ebi, CG6700, MtnA, CG8675, spt4, CG15099, RpL10Ab, Git, CG6885, wts, muc, RtGEF, ari-2,
GCC185, CG15743, MYPT-75D, Pex19, MEP-1, Tnpo-SR, FBgn0038421, CG12384, snoRNA:Me28S-G980, CG13326, brun, Try29F, TM9SF3, UbcE2M, trbd, CG11247, MED10, Dhc64C, IM18, pita, mRpS16, CG32856, DppIII, Tailor, CG14292
